Organism: Homo sapiens
Source: Enrichr library PFOCR Pathways 2023
Set type: genes read from a pathway figure of a published paper
Resource: https://pfocr.wikipathways.org/

Genes (21):
ACSL4 CARS1 TLR1 PCBP1 GCLC GSC CISD1 G6PD HMGCR LPCAT3 G6PDX STEAP3 GCLM HSPB1 PCBP2 VDAC2 VIT GSS SLC7A11 SLC3A2 VDAC3

Gene list: PMC7186402 F1
Study: PMC7186402
